Rhinosinusitis
Homo sapiens, DisGeNET, all sources

UMLS: C0948780
Class: Disease or Syndrome

Score 0.1 to 0.3 (1):
MUC5AC

Score below 0.1, mostly text-mined (37):
- CFTR (CF transmembrane conductance regulator)
- IL10 (interleukin 10)
- PTGS2 (prostaglandin-endoperoxide synthase 2)
- TGFB1 (transforming growth factor beta 1)
- SLC9A6 (solute carrier family 9 member A6)
- POSTN (periostin)
- AGER (advanced glycosylation end-product specific receptor)
- CAMP (cathelicidin antimicrobial peptide)
- CRP (C-reactive protein)
- F2RL1 (F2R like trypsin receptor 1)
- GABPA (GA binding protein transcription factor subunit alpha)
- NR3C1 (nuclear receptor subfamily 3 group C member 1)
- HLA-DQB1 (major histocompatibility complex, class II, DQ beta 1)
- HMGB1 (high mobility group box 1)
- IGHG3 (immunoglobulin heavy constant gamma 3 (G3m marker))
- IL4 (interleukin 4)
- CXCL8 (C-X-C motif chemokine ligand 8)
- IRF3 (interferon regulatory factor 3)
- MET (MET proto-oncogene, receptor tyrosine kinase)
- MT-CO2 (mitochondrially encoded cytochrome c oxidase II)
- NFE2L2 (NFE2 like bZIP transcription factor 2)
- PTGER2 (prostaglandin E receptor 2)
- S100A12 (S100 calcium binding protein A12)
- VEGFA (vascular endothelial growth factor A)
- TNFSF11 (TNF superfamily member 11)
- TNFSF13 (TNF superfamily member 13)
- NR1I2 (nuclear receptor subfamily 1 group I member 2)
- SPAG11B (sperm associated antigen 11B)
- ANP32B (acidic nuclear phosphoprotein 32 family member B)
- CYSLTR1 (cysteinyl leukotriene receptor 1)
- FOXP3 (forkhead box P3)
- WDPCP (WD repeat containing planar cell polarity effector)
- SLC52A1 (solute carrier family 52 member 1)
- CYSLTR2 (cysteinyl leukotriene receptor 2)
- COPD (Pulmonary disease, chronic obstructive, severe early-onset)
- SPAG11A (sperm associated antigen 11A)
- MTCO2P12 (MT-CO2 pseudogene 12)
